congenital disorder of glycosylation Iy
Homo sapiens, Rat Genome Database disease ontology annotations

A congenital disorder of glycosylation I that is characterized by neurologic abnormalities (global developmental delay in language, social skills and fine and gross motor development, intellectual disability, hypotonia, microcephaly, seizures/epilepsy), facial dysmorphism (deep set eyes, large ears, hypoplastic vermillion of upper lip, large mouth with widely spaced teeth), feeding problems often due to chewing difficulties and aversion to food with certain textures, failure to thrive, gastrointestinal abnormalities (reflux or vomiting) and strabismus and has material basis in hemizygous mutation in the SSR4 gene on chromosome Xq28.

Identifier: DOID:0080574
Synonyms: CDG1Y; CDG IY; CDGIy; congenital disorder of glycosylation 1y; congenital disorder of glycosylation type 1Y; congenital disorder of glycosylation, type Iy
Parent terms: is a congenital disorder of glycosylation type I; is a X-linked recessive disease
Evidence codes: IAGP association of genotype and phenotype

Genes annotated directly (1):
- SSR4 (signal sequence receptor subunit 4): IAGP from ClinVar; IAGP from OMIM; IAGP from ClinVar PMID:24218363; 2 more
